negative regulation of mitochondrial outer membrane permeabilization involved in apoptotic signaling pathway
Gallus gallus, Gene Ontology annotations

Any process that stops, prevents or reduces the frequency, rate or extent of mitochondrial outer membrane permeabilization involved in apoptotic signaling pathway.

Identifier: GO:1901029
Synonyms: down regulation of mitochondrial outer membrane permeabilization; down regulation of MOMP; down-regulation of mitochondrial outer membrane permeabilization; down-regulation of MOMP; downregulation of mitochondrial outer membrane permeabilization; downregulation of MOMP
Parent terms: is a negative regulation of organelle organization; is a negative regulation of mitochondrial membrane permeability; is a regulation of mitochondrial outer membrane permeabilization involved in apoptotic signaling pathway; is a negative regulation of apoptotic signaling pathway
Regulates: negatively regulates mitochondrial outer membrane permeabilization
Aspect: biological process
Evidence codes: IEA electronic annotation

Genes annotated directly: involved in, IEA (5):
- ACAA2 (acetyl-CoA acyltransferase 2)
- BAK1 (BCL2 antagonist/killer 1)
- CKMT1B (creatine kinase, mitochondrial 1B)
- SLC35F6 (solute carrier family 35 member F6)
- TMEM14A (transmembrane protein 14A)
